drug psychosis
Rattus norvegicus, Rat Genome Database disease ontology annotations

Identifier: DOID:1742
Synonyms: drug-induced psychosis; drug-induced psychotic disorder
Parent terms: is a drug-induced mental disorder
Evidence codes: IEP expression pattern; ISO sequence orthology

Genes annotated directly (6):
- Arrb2 (arrestin, beta 2): IEP PMID:26174132
- Drd2 (dopamine receptor D2): IEP PMID:26174132
- Gad1 (glutamate decarboxylase 1): IEP PMID:24200867 | susceptibility, ISO PMID:27967329
- Gad2 (glutamate decarboxylase 2): susceptibility, ISO PMID:27967329
- Oprm1 (opioid receptor, mu 1): ISO PMID:16402083
- Slc1a2 (solute carrier family 1 member 2): susceptibility, ISO PMID:36836504
